ubiquitin-protein transferase inhibitor activity (GO:0055105)
Homo sapiens, miEAA, GO Annotations indirect mature

microRNAs (5):
- hsa-let-7d-5p
- hsa-miR-151a-3p
- hsa-miR-196a-5p
- hsa-miR-218-5p
- hsa-miR-98-5p
